Gene set: Stenotrophomonas maltophilia
Species: Homo sapiens
Database: Enrichr library Rare Diseases AutoRIF Gene Lists
Set type: genes associated with a disease
Resource: https://amp.pharm.mssm.edu/geneshot/

Genes (158):
ABR, ACE, ACP3, ACR, ADM, AGA, AGT, AIP, ANG, ARC, ARPIN, ATM, ATR, BAD, BCR, BID, BIN3, BORA, BPI, C2, C3, C5, C6, C7, CA2,
CALY, CAPS, CARS1, CASP1, CAST, CBLIF, CBS, CD14, CD2, CD4, CD44, CD68, CEL, CFB, CFTR, CHIA, CLPP, CLPS, COIL, COMT, COPA, CPE, CPO, CRP, DAO,
DAP, DBH, DBT, DCPS, DDT, DENND2B, DHFR, DIO1, DIO2, DPP4, ELN, EMB, ETFB, F8, FAS, FES, FEV, FLII, FMO1, FMO2, FMO3, FMO4, FST, G6PD, GAA,
GAL, GAN, GCA, GP2, HBD, HP, HPRT1, HRC, IK, IL10, IL4, INHA, INS, IVL, KIT, KL, KY, LBR, LPO, MAG, MAL, MARCO, MBP, MCC, MIP,
MPL, MPO, MSC, NAGA, NEB, NGB, NGF, NMU, NOS2, NPS, NRM, NTM, OMP, PAH, PALM, PAM, PDF, PGP, PHB1, PIP, POLE, POLI, RAX, RDX, REN,
RHO, SACS, SAP18, SCT, SIRPA, SLN, SLPI, SMC4, SPHAR, SPP2, SRC, SRL, STRADA, STS, TAFAZZIN, TANK, TAT, TEC, TF, TG, TLE5, TNF, TNFRSF1A, TOP2A, TOX,
TSN, TTR, TYR, UBC, UCN, VEGFA, VIM, VIP
